Organism: Candida dubliniensis CD36
Source: Gene Ontology annotations
Aspect: biological process
Evidence codes: IEA electronic annotation

Genes annotated directly (3):
- CD36_60210 (ubiquitin-conjugating protein): acts upstream of or within, IEA
- GLE2 (RNA export factor): acts upstream of or within, IEA
- IPL1 (aurora kinase): acts upstream of or within, IEA

GO term: mitotic spindle assembly checkpoint signaling
A mitotic cell cycle checkpoint that delays mitotic sister chromatid separation and consequently the mitotic metaphase/anaphase transition until the spindle is correctly assembled and chromosomes are attached to the spindle. Spindle assembly checkpoint signaling begins with the activated Mph family kinase, and results in the inhibition of the Anaphase Promoting Complex and its activator Sleepy/Cdc20 by the mitotic checkpoint complex (MCC).
Identifier: GO:0007094
Synonyms: mitotic cell cycle spindle assembly checkpoint; mitotic checkpoint; mitotic spindle assembly checkpoint; mitotic spindle assembly checkpoint signalling; signal transduction involved in mitotic cell cycle spindle assembly checkpoint; signal transduction involved in mitotic spindle assembly checkpoint
Parent terms: is a negative regulation of mitotic metaphase/anaphase transition; is a spindle assembly checkpoint signaling; is a mitotic spindle checkpoint signaling
